Gene list: Eye Infections
Species: Homo sapiens
Database: Enrichr library DisGeNET
Set type: genes associated with a disease
Resource: https://www.disgenet.org

Genes (11):
AGR3, CFTR, FAM20C, HLA-A, IFNG, IL10, IL17A, MIR132, MIR155, MT-ND4, VEGFA
